# clozapine TTD 00007243

Organism: Homo sapiens
Source: Enrichr library DSigDB
Set type: genes related to a drug: targets, kinase assay hits, perturbation signatures and literature links
Resource: http://tanlab.ucdenver.edu/DSigDB/DSigDBv1.0/

Genes (29):
DRD2, HTR1A, CHRM4, DRD1, HTR1D, NR3C1, HTR2C, HTR7, HTR1E, CHRM1, PPARG, HTR1F, HTR1B, CYP2C9, CYP2C19, CHRM5, CYP1A2, TDP1, AR, POLI, RGS4, CBX1, DRD3, CYP3A4, HTR2A,
HTR2B, HTR6, HTR5A, MAPT
